Organism: Homo sapiens
Source: Gene Ontology annotations
Aspect: biological process
Evidence codes: IEA electronic annotation; ISS sequence or structural similarity

Genes annotated directly (1):
- FLRT2 (fibronectin leucine rich transmembrane protein 2): involved in, ISS; IEA

Further genes annotated to more specific terms (4):
TGFB2, TGFBR2, ACVR1, GATA5

GO term: cell adhesion involved in heart morphogenesis
The attachment of a cell, either to another cell or to an underlying substrate such as the extracellular matrix, via cell adhesion molecules that contributes to the shaping of the heart.
Identifier: GO:0061343
Parent terms: is a cell adhesion; part of heart morphogenesis
Child terms with annotated genes: endocardial cushion fusion (4)
